Organism: Homo sapiens
Source: miEAA, HMDD precursor

microRNAs (15):
- hsa-mir-214
- hsa-mir-146a
- hsa-mir-133a-2
- hsa-mir-222
- hsa-mir-26a-2
- hsa-mir-150
- hsa-mir-30b
- hsa-mir-126
- hsa-mir-133a-1
- hsa-mir-21
- hsa-mir-1-2
- hsa-mir-26a-1
- hsa-mir-423
- hsa-mir-221
- hsa-mir-195

microRNA set: Chronic Heart Failure
